Gene list: Main olfactory bulb, mitral layer
Species: Mus musculus (genes given as human orthologs)
Database: Harmonizome dataset Allen Brain Atlas Adult Mouse Brain Tissue Gene Expression Profiles
Set type: tissue
Association: gene-tissue associations by differential expression of gene across tissues
Measurement: gene expression by in situ hybridization

High expression (973):
KANK3, LGR6, GCNT1, HYCC1, GARIN2, CDHR1, PRSS36, KIAA0513, PPFIBP1, SCN10A, MAP3K1, FOSB, ZBTB38, CACNA1D, SYT10, PHF2, CDKN1A, LRRC55, AKAP13, FAM20C, HOMER2, PCBP3, NMB, OTOP2, SP8,
EVI5, RHOBTB3, FGF8, CARNMT1, SNX7, CSDC2, SALL3, ABL2, LAMA3, PACSIN2, UBA7, FILIP1L, TMCO6, PITPNM3, CLN6, GRIP2, FAM184A, SLC16A8, FSTL5, CACNG7, TSPAN15, GRB2, PLEKHA1, LUC7L3, GALNTL6,
IQCC, ST6GALNAC3, ADCY8, FAM171B, CCDC134, CTBP2, CCDC33, INPP5J, NOCT, MED26, SEMA3C, VAMP7, ADRA1A, SCYL2, TMEM52B, ITGAV, MPP2, LRP8, PBX3, JAM2, DLGAP4, AMPD2, DMRTC2, MGME1, TMEM35A,
CASK, PLEKHA5, EOMES, SALL1, IPO13, PPM1E, PTEN, PPP3CC, PCDH10, CNPY1, IRF4, RGR, TBX6, PLEKHO1, NRIP3, NTN4, LGR5, INSYN2A, COL24A1, SEC24C, CCDC88A, PLEKHA2, APC, CACNG5, TAB1,
PSME4, DNMT1, IST1, KDM5B, FRZB, PALM3, FLVCR2, PPM1J, TJP1, TSHZ1, MEIS2, ALX3, CDIN1, TNPO1, KCNB2, MAP6D1, ANKRD45, GPSM1, NAV1, ADAMTS19, TM6SF1, RASA2, SIPA1L1, CDHR5, NFATC1,
URM1, FOS, ARHGEF11, PCDHB15, XPNPEP1, RASA1, KIF2A, BSDC1, ZNRF1, NPR1, HEY2, KDM6B, PURG, SERINC5, NPFFR2, DYRK1B, RASA3, NRROS, METTL2A, KIFC3, GID4, HDAC4, TXNRD3, PPIC, PURB,
MIDN, ZEB2, GNG4, WNK4, STOX2, CPA6, CNIH4, CCL11, PTPRO, AMIGO1, CRHR1, APOLD1, C11orf96, NDNF, RAP1B, TMA7, RAMP2, SYNPR, CNRIP1, SOX4, EML5, DEPTOR, YES1, GSE1, HEYL,
SP3, METAP1D, HMGN1, SLC12A6, PENK, NUP153, PLPPR5, RTBDN, FGF12, DDX17, CDCP1, HCN4, ITGA6, GRIA2, TSACC, CPNE4, SIM2, SON, SCAMP2, OTUD6A, SASH1, DLL1, SP2, CACNA1H, CIMAP1C,
SEMA6A, STXBP6, SRRM4, CNTROB, CAPN6, LANCL3, SERPINI1, PLP2, NCOR2, PNISR, AGBL5, CD2, KIRREL3, HNRNPH1, GAPT, DCX, DISP3, CDK11A, RSAD2, NRSN1, TH, TRPM5, IGSF3, EEPD1, TMEM106B,
ZNF143, ABCD3, OPHN1, AFG2A, SCGN, ASIC1, ZBTB40, GAREM1, GRIP1, GJD2, H2BC4, VAMP2, DCLK2, PCDHGA10, CCR3, PRSS23, ADAMTS5, BRF1, KIF26B, SEC14L1, TEX46, HOXC12, SLC9A9, KLF12, MTOR,
TTPAL, ANKDD1B, ZMIZ2, FURIN, IFT140, SYK, SEBOX, SORCS3, RAB5B, PSMB11, MXD3, SV2A, FAM135A, RAD17, GNAI3, ROBO2, FKBP15, TSSK4, SRGAP3, DSCAML1, ANKRD34C, PACSIN3, PCDHGA11, MAPKAPK3, SCUBE1,
ZSWIM9, SLC12A9, TNFAIP8, SSB, HDAC5, HHEX, SLC2A12, CPNE8, TEX38, CDK12, RAP1GAP2, FAT3, PCDHGA9, AIG1, DACT1, H2AC25, LIX1, DGKE, ZNF276, CHMP2B, DLX2, RAB3B, SH3BP4, GALNT4, GRIK3,
SOST, PUM2, RSBN1, ZKSCAN3, CCDC57, TAFA3, CLK4, TBX21, RALGAPA2, FFAR4, CTDSPL, INHBA, CACTIN, ELL3, HSD17B14, LHFPL6, CIC, KDM6A, TRDN, ZDHHC18, BCL6B, KCNAB3, PPT2, ABR, OR10P1,
MAMDC2, LRCH2, TET1, OSBP, CELF2, HMGXB4, FYB1, DHX40, GABRB3, ZNF146, XRCC3, PHF6, PID1, GRIK5, UBALD1, SEMA6C, AKAP8L, KIF2B, ZNF516, LMNB2, GRIA4, CLDN5, FYN, ACR, MITF,
CAND2, CSNK2A1, TAF12, ZC3H4, TNXB, KCNF1, SORCS2, SLC27A1, TEX2, NUP93, TMEM139, CTDSP1, PAPOLG, ACVR1, TXLNB, GP1BA, GDPD4, ADIPOQ, PROK2, GPRC5B, ANAPC1, KCNA4, IRF2BPL, NET1, SLCO5A1,
SHB, SWSAP1, BACE2, USP6NL, CNTNAP3, PTGR1, NAB1, CACNB3, OGFOD2, SRSF2, ZDHHC13, PLXNA3, CCN2, TXNDC16, OR10W1, ADGRG1, CHST11, KCNH3, ZNF664, CLCN1, IGLON5, TRMT9B, JUP, SMARCE1, KCNJ3,
IQSEC3, TNRC18, LUC7L2, RAPGEF3, CD300A, ANKRD23, TASOR, NUP107, CSGALNACT1, TBC1D22B, TOP1, PTPN9, XRCC1, DNAJC11, STK40, AJAP1, PCDH20, SLC6A17, TBX2, TMEM266, PAX6, VIPR2, EYA3, RASA4, C1orf159,
KLHL30, TXNL4B, HDAC9, DUSP14, SEMA3A, PTGS2, KCNH5, ANO4, UBR3, KAT6A, RAB19, CXXC1, RTL6, NAV2, DECR1, KLC1, C8A, TARDBP, ISLR, ZNF12, NFXL1, LGR4, LHFPL3, RAB11FIP4, PYGO1,
SNAPC4, INPPL1, FMN2, MED13, LNPEP, MED23, BRCC3, SACK1B, MCPH1, STRBP, SNX24, MBD2, RASL11B, PRRC2C, TMOD3, PIWIL2, AZIN1, PSORS1C2, LRRC2, TCP11L2, MBD6, DLG2, PDE1C, TP53INP2, GAPDH,
NPY, DCHS1, CDC42SE2, REV1, ASXL3, HOXD12, SNTG2, CHD1, PLEKHM3, PRCC, SYT6, TRIM24, ING4, TENT4B, PEX26, PCDHA10, ZBTB12, AMELY, EPC1, FOXN4, C1QC, RBM20, CHST15, RSPO3, ASIC4,
PCF11, ANKRD52, CSNK1A1, DNAH11, EVI2B, TP53BP2, RAI2, MACROH2A2, MMS19, JAK2, RAPGEFL1, CLDN7, PLCG1, GARIN5B, DLX1, INSYN1, SDR42E1, CDC42EP3, SERTAD4, SBF2, PAX2, ZSCAN12, GAD1, NCOR1, C5orf34,
CASP2, BCLAF3, PHLDA2, GREM1, PPP1R16B, NR4A1, LRRC1, ZNF512B, TMEM243, INO80, IL1RAPL1, EID2B, COL6A1, FUT2, DBX2, PCDHB8, DAXX, RRAGD, B3GALT1, NOC2L, OSR2, ANO6, ACVR2B, STXBP3, APOL6,
HTRA3, SEC14L2, REV3L, TSLIG3B, LMCD1, CIZ1, SPATA13, GPR61, PRIMPOL, MAPKBP1, CDC42SE1, PRSS45P, PATL1, CXorf66, PDE4DIP, PRP4K, FAF2, CMIP, ZNF583, ANKFN1, PPP1R3C, PM20D1, KLF3, TRH, AGTRAP,
ZNF688, LOC646862, GLI3, NEUROD2, ACKR2, UBE2E3, SLCO1B3, MEX3D, PLA2G2D, EIF2AK4, NPAS4, PNPLA1, KNG1, AMZ1, DOCK10, B4GALNT2, KCTD12, XPO5, IZUMO1R, FOXF1, DENND5B, PLSCR4, CTBS, MYBL2, PLA2G5,
ZCCHC8, ATP11C, EHD2, SQOR, GTPBP1, FSCN3, FRS2, CAMK1, CEP57L1, PIK3R1, PAN3, GRIA3, CLIP4, FAM163B, MNT, ZNF385A, ART1, TMEM168, NALF1, RHBDL3, VPS9D1, TSN, POLD3, XYLB, ZNF518B,
BICRA, MKNK2, ALK, MMP25, CARMIL1, SMAP1, CD37, CHML, RYBP, BTG2, NRARP, ROBO4, RPTOR, STK38L, BNIP5, KY, NHERF1, ZNF598, HBP1, VSIG4, WIZ, NHERF4, INTS6, TRA2A, CBLL1,
KCNK18, E2F7, ZNF3, CCSAP, SNAI1, FOXF2, A4GNT, MAGEA10, POGK, TLCD3B, SMARCAD1, ADCYAP1R1, KDM5C, GLIPR1L2, DUSP9, FGD1, HIVEP2, CDH4, SHANK2, SYBU, ABHD13, C1QTNF4, POLE2, TICAM2, GLDC,
PRKCA, ZFP36L2, NIPBL, SLX9, SEMA3G, FZD5, GUSB, KMT2C, DDX6, PRMT2IP, SLC25A21, CHST4, RAB20, UBAC1, FASTKD3, RRH, ADAM33, UTP18, PTN, LRP4, SLC25A19, ARRB1, CCNL1, APOOL, DNAL4,
PICK1, CBY1, OR11A1, HDDC3, ZC3H12B, CALB2, ZNF236, GNAI1, SARM1, IBTK, RAB3GAP2, MAML3, BPTF, PABPC5, KLHL7, RASSF8, HACD2, UNK, GP9, NAB2, TOB1, IMPDH1, DLX6, LYSMD4, PCED1A,
DHX32, RAF1, ZNF780B, ADGRB1, LY86, PKP4, BATF2, KALRN, FOSL2, CHERP, CDKN1B, KHDRBS1, YPEL2, RAB37, PIANP, NTN3, PKN2, NOS2, CLCN3, CDH20, RELN, BMF, RYR2, PEX16, AQR,
SLC25A40, USP46, LGALS9B, FBLN2, CCNT2, MYORG, SOX30, GSAP, FKRP, FN1, TRIM33, ZNF148, SPMIP10, PALM, OMP, VPS37D, C8orf74, UBP1, NTRK2, SLC4A4, FBN2, MFSD11, TRAFD1, ERVFRD-1, SLC1A3,
DOT1L, PLA2G2E, SFPQ, UBE2K, KITLG, PRUNE2, CDK13, HOXC8, STX6, SLC22A3, ERC2, GYPC, HES5, LETM2, EHMT1, CHRM4, KCNJ4, OSBPL3, WDFY1, HIRA, CNN3, OR4D6, KLHL20, GMEB2, LCLAT1,
RNF181, HOXA10, SIX2, RSPH6A, SAXO2, GABRA5, NAT14, IFIT2, MTMR1, PCDHGA1, INSM2, CHSY1, PROKR2, BARD1, MLST8, NCOA2, ZNF711, HCAR2, ZFR, FMOD, CCR4, SFI1, TMEM131L, UGGT2, PFKFB2,
CIRBP, PI16, RNF216, FNDC7, RHPN2, PRDM16, ISX, OR1L8, TIPE2, TSPAN4, CNTLN, TOB2, HOXC13, PLA2G3, DOLPP1, CEP120, ALG8, TSC2, CCDC171, PAK6, ANKS4B, ARID3B, RHOQ, WLS, ABCA1,
CARD6, TAF15, AGAP2, TTYH3, KCND1, KDM3A, ETFDH, ERI2, NOTCH2, OXTR, SLC30A2, TBX3, LYSMD3, SHC2, SHLD1, ZBTB45, ZFP3, CFAP69, PTPRZ1, RBM7, ARHGEF17, SS18, VWC2L, ADAMTSL1, SH3RF1,
DERL3, GDNF, ZNF827, UBN1, AKR1C3, LY6G6C, BTG1, ZFC3H1, MAGEH1, NEURL1B, POLR3B, SRSF10, PKNOX1, PFKP, CCAR1, CS, CEP85, ZFP1, PSCA, PPP4R1, HTRA1, TREM2, ARHGEF12, SOS2, SMARCD1,
MON1B, RB1, MMD2, ZNF202, C2CD5, SESTD1, NUDT16, MAP7D1, TIAM1, DLGAP2, GDF1, PMM2, SMG5, CNOT9, EEF1D, MORC2, THSD7B, GFY, PANX1, WNT3, PIM1, GRXCR2, MRPS25, SLC30A10, ZKSCAN5,
PRKG1, PTGES, TLN1, TMEM120A, ZFYVE1, CPLX3, PCDHGA8, BAMBI, SYT1, CD68, CKM, KCTD21, NR1I2, ZNF445, JARID2, MBOAT2, PGAP3, RASD2, LDB1, ITFG2, MAGI2, RCVRN, SYT9, PHF3, TADA3,
ZSWIM6, CYTH1, CYB5D2, KNOP1, SEMA3D, TMEM40, CDC73, SAFB2, RADIL, GSDMA, TMEM234, PHC2, STARD8, ACTN4, PRSS57, GPC2, MAF1, CXADR, PCGF2, FAM131B, CASC3, NUP214, EPGN

Low expression (617):
RRAGB, PPWD1, CEP57, NPAS1, TAAR5, CER1, CHRNA1, PLSCR3, SMPDL3B, VCAM1, TNFAIP3, MRPL35, QNG1, BCAM, ETFA, PRPF4, IL12A, KLHL26, CCDC136, CEACAM1, TESMIN, CUTC, TELO2, MAPK9, PGLYRP1,
GNPNAT1, DENND6A, NDUFA2, GPRIN3, RGN, USP33, CGRRF1, EPHB4, SSBP3, UBFD1, FRMD5, EPHB2, PBLD, AGRN, PALMD, WNT9A, HSPB8, ARAP1, TIMM8B, SPOCK1, MIB2, HPCA, TRIM32, PON3, CYS1,
AKR7A2, ATPSCKMT, TERF2IP, ADAMTS3, HTR1B, DCST1, FAM135B, COX7A2L, CCDC39, PTPRCAP, AGA, ECEL1, AKR1E2, DYNC1LI2, CMTM4, RPL26, HDAC8, OLA1, FBXL18, TAS1R1, CHP1, APBB1IP, CR1L, B4GALT3, GABBR2,
NRL, CABP7, GUK1, TRIM3, HSPD1, SUMO1, GMPPA, SRP54, NINJ1, MRPL37, DOP1B, FAM3B, C4orf50, TAAR9, IL2RG, MANBA, TMPRSS15, SLC17A4, DVL1, RPH3A, ACSM5, AKIRIN1, EML1, RNASE11, NR1H4,
CDH7, SMARCA2, NAE1, EDF1, SLC31A1, NUDCD3, CHRNA4, SHCBP1L, SLC71A1, CHIT1, DHRS1, CABYR, THPO, PPID, GOSR1, STAT5A, ADGRL2, OPRK1, GTF2H4, EIF3G, RGS2, NRF1, RPS6, HMX3, BMAL1,
UBQLNL, ACKR3, CHID1, NDUFS8, SLC67A1, MEGF8, CDC5L, PRKAG2, PTPN18, DAB2IP, TPRG1L, DYNLT5, EPHA1, TOMM34, SST, NMNAT2, CLDN23, PRXL2B, LYPD6, SLC30A7, UBXN10, ACY1, MOB3A, ACTR3, MPHOSPH6,
LMTK3, RANBP1, NDUFB2, PSMB1, RPL6, SLC6A18, PLXNC1, PHYHIP, HGH1, ROCK2, RAB6B, STOML2, HSPBP1, E2F3, OR5A1, MYADM, SCN4B, NLRC4, PDLIM1, WWOX, TAPT1, KIFC2, POGLUT1, FLOT2, LGALS1,
MAP4K2, SEC61G, SLC35H1, ST8SIA3, CEP55, TATDN3, KPNA3, CHCHD4, PPAT, LIMK1, PSMA6, MRPL20, LOC100129361, CYB5A, OR2T1, PCDHA2, CEP162, CHD2, NCAPH2, COG7, MYL2, DDX52, TEKT3, SPACA7, SIX3,
CPT1C, AFF3, IER3, GSK3B, HERC2, YJU2, DIP2A, GMFB, MAP3K5, ADGRG6, ACSL1, MEGF9, ADAM15, LDAH, FZR1, MCAM, SGTB, INO80D, PGM2L1, MPP1, RAMP3, GAL3ST3, ATP8B1, FDX1, VPS41,
RTP4, SUMO3, AURKA, ZNF616, NLRC3, SPINT2, GPR176, PDCL3, MKLN1, UCP1, ADGRG7, HMOX2, EPHA8, CD274, SRI, NRXN1, FECH, ELK1, IL10RA, MARCHF5, ZNF565, KREMEN2, MAD1L1, HDLBP, HGSNAT,
APMAP, TOR1AIP2, EIF4G3, GRM3, PAFAH1B1, BEND6, GRK5, CNIH1, G3BP2, NPAS3, SLC1A6, SSR1, ATP8A2, MSMO1, RPS8, TSPAN6, PKIB, MPC1, HIGD1C, FGF2, ADAM23, OR4B1, NCOA7, EPHA7, ZNF524,
MAEA, ASL, TRAPPC12, OR52B4, ME1, AFP, PPP1R3A, VAPB, NEK3, LRP1, SLC39A11, KCNJ13, ATP9B, GBP3, IWS1, TBATA, CTTN, COL8A1, SCNN1G, PROX1, WIPF2, TRABD, BATF, KLRG1, OGFOD1,
NIPA1, HSPB7, ITGB6, DTNB, JAG1, ATP5IF1, ABCA3, MIA, MAFK, ENDOD1, TFPT, SLC25A33, TMX2, TDRP, DKK2, DAD1, SYCP3, BIVM, E2F6, BCAP31, ENTR1, KLF7, EPHB6, COMMD8, ADNP2,
ALG6, SLC6A15, AGTPBP1, TMEM67, PDK3, CNR1, ASPG, CUL4A, RUNX1, ACOT13, ARL1, H2AZ1, SLIT2, CPEB2, EMC2, EMID1, RAB9B, RBMS3, MAPK10, SATB1, NDUFV2, SOSTDC1, APOBR, SAMD11, TRPV6,
FEZ2, TMEM72, ACAD9, SPATA2, KAZN, CDC16, OXT, BLOC1S5, TAF13, TMEFF1, ENGASE, SPRYD3, KLC2, SYT2, AKAP6, IGFALS, STMN4, SPAG5, MMAA, SH2D5, TTLL5, ADRA2C, SUCLA2, OSBPL1A, GGN,
NIT2, DRC4, ZCWPW2, HSPH1, SYT13, ABHD14B, PTPN5, TMED1, ANKRD13D, P4HTM, BIRC2, OPRL1, ZP2, GTF2B, SPNS2, MRPS34, TEKT4, STX18, PTTG1, PPM1G, MUSTN1, DUSP26, MBNL1, CCL4, ARL5B,
HSH2D, OMG, INTS3, DDT, MAPK8IP2, ZNF354B, DNAJA3, NFX1, MAP3K12, SLC24A1, YWHAB, ALCAM, KIF22, ATG4B, DGCR2, FADS3, CFAP20, CEP250, CAPRIN1, PQBP1, BNIPL, FEM1B, SIN3B, CYFIP2, DPH1,
B4GALT6, ACTR10, ITFG1, TAF1A, USP9X, PTGES3, NAF1, HAX1, UGT3A1, NDC80, GRK2, RPS10, CALB1, MTA3, B3GNT1, GC, VDAC3, SFN, SEMA4F, CMA1, RNF130, NSG1, CCDC25, LTN1, CYP26B1,
GATAD1, TM2D3, SSTR1, CHLSN, POLG2, GLIPR2, DNAJC25, MAPK8IP1, CYB5R1, SDR39U1, ABRACL, SART3, FLNB, SIAE, UBE2L6, EFNA1, CLCN6, PDP1, PUM3, PVALB, SEPTIN10, CAB39L, NCALD, TNC, ADAM7,
XPO7, MAP2K3, TAGLN3, ZNF358, MBLAC2, TDRD5, UHMK1, CHRNA5, LEPROTL1, FBXO10, TXNDC8, SGK1, SLC35A4, ZNF189, SIX5, TSG101, ATP6V0E2, SLC9A6, UIMC1, SLC37A2, RAB3IL1, SKP1, POT1, SAP18, SLC22A6,
USP20, FERMT2, MPDZ, OR6S1, ALG2, ANGPT4, DPCD, BOD1L1, GNG13, GNPAT, NEURL1, SUCLG1, DNAJA2, NDFIP2, MTMR10, MFSD1, REEP5, TTC19, LTB4R, DDX19B, RIN3, RPS28, NCKIPSD, ERRFI1, RANBP6,
PDILT, PPFIBP2, PPFIA3, ATMIN, NPDC1, SPECC1, ARRDC3, UCHL1, FH, LIMS1, WSB2, SLC30A5, KIAA1549L, SULF1, SLC36A4, HIGD1B, PITHD1, RPL10, PRELID1, MFSD6, IDH3G, PGF, ALDH18A1, PKHD1, CYRIB,
KNDC1, NDUFC2, EIF2B1, DSG2, PSMC2, GLT8D2, TRIM2, GRAMD1A, NEFL, CATSPERB, ESD, RP9, ZNF665, KRT18, MEA1, TIMM10, GRP, KLHDC10, LRRIQ4, BNIP3, PAQR7, PEMT, GALNT9, COLGALT1, SLC25A41,
CACNA1B, RBM14, PDRG1, NGFR, NME4, USP14, GPR22, HOXB4, IDS, NDUFS6, CCT8L2, TFR2, SARS2, A2M, ANLN, RPS23, HOXD10, DONSON, ALDH7A1, MSGN1, HOXC9, ARHGAP21, RNASE13, LRRC75B, RXFP2,
VLDLR, LPCAT3, SMAP2, PSEN1, MAP3K8, HP, EIF3D, DYNC2LI1, LOC101928761, MAGEE1, NTAN1, IRX3, CDA, AGRP, MRPS31, PSTPIP2, MAP2K4
